Gene set: renal tubular acidosis
Species: Mus musculus (genes given as human orthologs)
Database: Harmonizome dataset MPO Gene-Phenotype Associations
Description: A renal tubular transport disease characterized by excess levels of acid in the blood, due to a failure of the kidneys to appropriately acidify the urine. (Human Disease Ontology, DOID_14219)
Link: http://www.informatics.jax.org/searches/Phat.cgi?id=MP:0000525
Set type: phenotype
Association: gene-phenotype associations from phenotyping studies of knockout mice
Measurement: association by various assays depending on phenotype

Genes (8):
- CA2 (carbonic anhydrase 2)
- FOXI1 (forkhead box I1)
- RHCG (Rh family C glycoprotein)
- SLC12A7 (solute carrier family 12 member 7)
- SLC26A7 (solute carrier family 26 member 7)
- SLC4A4 (solute carrier family 4 member 4)
- SLC4A5 (solute carrier family 4 member 5)
- SLC9A3 (solute carrier family 9 member A3)
